De Toni-Debre-Fanconi Syndrome
Homo sapiens, DisGeNET, all sources

UMLS: C1857395
Class: Disease or Syndrome

Score 0.3 or more (4):
- EHHADH (enoyl-CoA hydratase and 3-hydroxyacyl CoA dehydrogenase)
- GPX3 (glutathione peroxidase 3)
- SLC2A2 (solute carrier family 2 member 2)
- SLC34A1 (solute carrier family 34 member 1)

Score below 0.1, mostly text-mined (10):
HNF4A, OCRL, BCS1L, CLCN5, ABCC2, CTNS, LRP2, XPR1, ABCC4, NDUFAF6
